common variable immunodeficiency 3
Homo sapiens, Rat Genome Database disease ontology annotations

A common variable immunodeficiency that has material basis in homozygous or compound heterozygous mutation in the CD19 gene on chromosome 16p11.2.

Identifier: DOID:0081146
Synonyms: ANTIBODY DEFICIENCY DUE TO CD19 DEFECT; CD19-RELATED CONDITION; CVID3
Parent terms: is a autosomal recessive disease; is a common variable immunodeficiency
Evidence codes: IAGP association of genotype and phenotype

Genes annotated directly (1):
- CD19 (CD19 molecule): IAGP from ClinVar; IAGP from OMIM; IAGP from ClinVar PMID:24033266; 2 more
